Organism: Xenopus laevis
Source: Gene Ontology annotations
Aspect: biological process
Evidence codes: IEA electronic annotation

Genes annotated directly (1):
- tbc1d8b.L (TBC1 domain family member 8B L homeolog): acts upstream of or within, IEA

GO term: glomerular filtration
The process in which plasma is filtered through the glomerular membrane which consists of capillary endothelial cells, the basement membrane, and epithelial cells. The glomerular filtrate is the same as plasma except it has no significant amount of protein.
Identifier: GO:0003094
Parent terms: is a renal filtration
